# high voltage-gated calcium channel activity

Organism: Homo sapiens
Source: Gene Ontology annotations
Aspect: molecular function
Evidence codes: IBA biological aspect of ancestor; IDA direct assay; IEA electronic annotation; IMP mutant phenotype; TAS traceable author statement

Enables the transmembrane transfer of a calcium ion by a high voltage-gated channel. A high voltage-gated channel is a channel whose open state is dependent on high voltage across the membrane in which it is embedded.

Genes annotated directly (7):
- CACNA1D (calcium voltage-gated channel subunit alpha1 D): contributes to, IDA PMID:1309651 | enables, IEA
- CACNB2 (calcium voltage-gated channel auxiliary subunit beta 2): contributes to, IDA PMID:1309651
- CACNA1F (calcium voltage-gated channel subunit alpha1 F): enables, IDA PMID:27226626; IBA; IEA
- CACNA1B (calcium voltage-gated channel subunit alpha1 B): enables, IMP PMID:23376566; IBA
- CACNA1C (calcium voltage-gated channel subunit alpha1 C): contributes to, TAS PMID:11576544 | enables, IDA PMID:15454078; IBA; IEA
- CACNA1A (calcium voltage-gated channel subunit alpha1 A): enables, IDA PMID:21883149; IMP PMID:23376566; IDA PMID:24836863; IDA PMID:26716990; 2 more
- CACNA1S (calcium voltage-gated channel subunit alpha1 S): enables, IDA PMID:9852570; IBA; IEA

Genes annotated directly: enables, IBA (7):
CACNA1E, CACNA1G, CACNA1H, CACNA1I, CACNB1, CACNB3, CACNB4

Identifier: GO:0008331
Synonyms: high voltage gated calcium channel activity; high voltage-dependent calcium channel activity
Parent terms: is a voltage-gated calcium channel activity
